Tyrosine-protein kinase UFO (AXL)
Therapeutic Target Database, successful target

Gene: AXL
Synonyms: UFO; Tyrosine-protein kinase receptor UFO; AXL oncogene
Class: Kinase
EC number: EC 2.7.10.1
Function: Receptor tyrosine kinase that transduces signals from the extracellular matrix into the cytoplasm by binding growth factor GAS6 and which is thus regulating many physiological processes including cell survival, cell proliferation, migration and differentiation. Ligand binding at the cell surface induces dimerization and autophosphorylation of AXL. Following activation by ligand, ALX binds and induces tyrosine phosphorylation of PI3-kinase subunits PIK3R1, PIK3R2 and PIK3R3; but also GRB2, PLCG1, LCK and PTPN11. Other downstream substrate candidates for AXL are CBL, NCK2, SOCS1 and TNS2. Recruitment of GRB2 and phosphatidylinositol 3 kinase regulatory subunits by AXL leads to the downstream activation of the AKT kinase. GAS6/AXL signaling plays a role in various processes such as endothelial cell survival during acidification by preventing apoptosis, optimal cytokine signaling during human natural killer cell development, hepatic regeneration, gonadotropin-releasing hormone neuron survival and migration, platelet activation, or regulation of thrombotic responses. Plays also an important role in inhibition of Toll-like receptors (TLRs)-mediated innate immune response.

Drugs by highest clinical status
Approved: Gilteritinib (inhibitor)
Phase 2: Bemcentinib; BGB-324; Mecbotamab vedotin; MGCD265 (modulator); BI-505 (inhibitor)
Phase 1/2: TP-0903 (inhibitor); Enapotamab vedotin; ONO-7475
Phase 1: DS-1205 (inhibitor); AVB-S6-500 (inhibitor); A416; ONO-7475 (inhibitor); BPI-9016 M; PF-07265807; INCB81776; RXDX-106
Preclinical: Cu-anti-hAXL; DP-3975; YW327.6S2; GL21.T
Investigative: LDC1267 (inhibitor)
